Curated Gene Ontology annotations of one organism
Evidence codes: ISS sequence or structural similarity

mitochondrial inner membrane (cellular component, GO:0005743)
- MT-CO1 (Cytochrome c oxidase subunit 1): located in, ISS
- MT-CYB (Cytochrome b): located in, ISS
- MT-CO2 (Cytochrome c oxidase subunit 2): located in, ISS

respiratory chain complex IV (cellular component, GO:0045277)
- MT-CO1: part of, ISS
- MT-CO2: part of, ISS

cytochrome-c oxidase activity (molecular function, GO:0004129)
- MT-CO1: enables, ISS
- MT-CO2: enables, ISS

Organism: Nothoprocta perdicaria
